GO term: negative regulation of CD40 signaling pathway
Species: Macaca mulatta
Database: Gene Ontology annotations
Description: Any process that stops, prevents or reduces the frequency, rate or extent of signaling via the CD40 signaling pathway.
Identifier: GO:2000349
Synonyms: negative regulation of CD40 signalling pathway
Parent terms: is a negative regulation of signal transduction; is a regulation of CD40 signaling pathway
Regulates: negatively regulates CD40 signaling pathway
Aspect: biological process
Evidence codes: IEA electronic annotation

Genes annotated directly (2):
- SLAMF1 (signaling lymphocytic activation molecule family member 1): involved in, IEA
- TNFAIP3 (TNF alpha induced protein 3): involved in, IEA
